Gene set: SCO1
Species: Homo sapiens
Database: Harmonizome dataset Pathway Commons Protein-Protein Interactions
Description: SCO1 cytochrome c oxidase assembly protein. Mammalian cytochrome c oxidase (COX) catalyzes the transfer of reducing equivalents from cytochrome c to molecular oxygen and pumps protons across the inner mitochondrial membrane. In yeast, 2 related COX assembly genes, SCO1 and SCO2 (synthesis of cytochrome c oxidase), enable subunits 1 and 2 to be incorporated into the holoprotein. This gene is the human homolog to the yeast SCO1 gene. [provided by RefSeq, Jul 2008] (NCBI Entrez Gene Database, 6341)
Link: http://www.ncbi.nlm.nih.gov/gene/6341
Set type: interacting protein
Association: protein-protein associations from low-throughput or high-throughput protein-protein interaction data
Measurement: association by data aggregation

Genes (16):
- COX6B1 (cytochrome c oxidase subunit 6B1)
- MAX (MYC associated transcriptional regulator X)
- MYC (MYC proto-oncogene, bHLH transcription factor)
- COXFA4 (cytochrome c oxidase associated subunit FA4)
- COX4I1 (cytochrome c oxidase subunit 4I1)
- SLC25A13 (solute carrier family 25 member 13)
- COX17 (cytochrome c oxidase copper chaperone COX17)
- UBC (ubiquitin C)
- TAF1 (TATA-box binding protein associated factor 1)
- COX7B (cytochrome c oxidase subunit 7B)
- E2F1 (E2F transcription factor 1)
- CYCS (cytochrome c, somatic)
- COX5A (cytochrome c oxidase subunit 5A)
- COX6C (cytochrome c oxidase subunit 6C)
- PNKD (PNKD metallo-beta-lactamase domain containing)
- COX7A2 (cytochrome c oxidase subunit 7A2)
